glial cell differentiation (GO:0010001)
Rattus norvegicus, miEAA, GO Annotations indirect mature

microRNAs (8):
rno-miR-1-3p, rno-miR-133a-3p, rno-miR-133b-3p, rno-miR-206-3p, rno-miR-290, rno-miR-320-3p, rno-miR-34a-3p, rno-miR-34a-5p
